Organism: Homo sapiens
Source: CellMarker 2.0
Tissue: Blood
Condition: Bone cancer

Marker genes (1):
- MS4A1 (membrane spanning 4-domains A1): reported as CD20; experiment (PMID 34614192)

Cell type: Neutrophil, Blood, Bone cancer
Cell Ontology: CL:0000775
Papers: DNA methylation-based prognostic subtypes of chordoma tumors in tissue and plasma. Neuro-oncology 2021 (PMID 34614192)
